Organism: Homo sapiens
Source: Alliance of Genome Resources disease annotations
Evidence codes: IAGP association of genotype and phenotype; IEA electronic annotation; IMP mutant phenotype

Associated genes (3):
- DNASE2 (deoxyribonuclease 2, lysosomal): implicated, IAGP
- FANCC (FA complementation group C): implicated, IMP PMID:10627482
- NUDT15 (nudix hydrolase 15): implicated via orthology, IEA based on Nudt15 (Mmu)

Further genes annotated to more specific terms (3):
SLX1A SLX1B SLX4

Disease: pancytopenia
An anemia that is characterized by a reduction in the number of red blood cells, white blood cells, and platelets.
Identifier: DOID:12450
Synonyms: pancytopenias
Parent terms: is a anemia; is a hematopoietic system disease
Child terms with annotated genes: Fanconi-like syndrome (3)
